MP:0000746 weakness
Mus musculus, Enrichr library MGI Mammalian Phenotype 2017

Set type: genes associated with a phenotype

Genes (79):
- Kif14 (kinesin family member 14)
- Lhx6 (LIM homeobox protein 6)
- Mad2l2 (MAD2 mitotic arrest deficient-like 2)
- Mcoln1 (mucolipin 1)
- Cdk5 (cyclin dependent kinase 5)
- Alpl (alkaline phosphatase, liver/bone/kidney)
- Cntnap1 (contactin associated protein-like 1)
- Trak1 (trafficking protein, kinesin binding 1)
- Akt1 (Akt serine/threonine kinase 1)
- Fgf14 (fibroblast growth factor 14)
- Th (tyrosine hydroxylase)
- Col4a1 (collagen, type IV, alpha 1)
- Arhgdia (Rho GDP dissociation inhibitor alpha)
- Sema3a (sema domain, immunoglobulin domain (Ig), short basic domain, secreted, (semaphorin) 3A)
- Tk2 (thymidine kinase 2, mitochondrial)
- TP63
- Ilf3 (interleukin enhancer binding factor 3)
- Col1a1 (collagen, type I, alpha 1)
- Gan (giant axonal neuropathy)
- Wasf1 (WASP family, member 1)
- Itpr1 (inositol 1,4,5-trisphosphate receptor 1)
- Pura (purine rich element binding protein A)
- Btd (biotinidase)
- Dbi (diazepam binding inhibitor)
- Mecom (MDS1 and EVI1 complex locus)
- Cntn1 (contactin 1)
- Gal3st1 (galactose-3-O-sulfotransferase 1)
- Bcat2 (branched chain aminotransferase 2, mitochondrial)
- Ndrg1 (N-myc downstream regulated gene 1)
- Tph2 (tryptophan hydroxylase 2)
- Araf (Araf proto-oncogene, serine/threonine kinase)
- Snrpn (small nuclear ribonucleoprotein N)
- Arx (aristaless related homeobox)
- Mpz (myelin protein zero)
- Unc13a (unc-13 homolog A)
- Smap1 (small ArfGAP 1)
- Dock3 (dedicator of cyto-kinesis 3)
- Slc30a5 (solute carrier family 30 (zinc transporter), member 5)
- Usp14 (ubiquitin specific peptidase 14)
- Grm1 (glutamate receptor, metabotropic 1)
- Tpp1 (tripeptidyl peptidase I)
- Gabbr1 (gamma-aminobutyric acid type B receptor subunit 1)
- Syne1 (spectrin repeat containing, nuclear envelope 1)
- Sall3 (spalt like transcription factor 3)
- Mir205 (microRNA 205)
- Rab18 (RAB18, member RAS oncogene family)
- Slc17a5 (solute carrier family 17 (anion/sugar transporter), member 5)
- Sod2 (superoxide dismutase 2, mitochondrial)
- Kcnj10 (potassium inwardly-rectifying channel, subfamily J, member 10)
- Akna (AT-hook transcription factor)
- Nova1 (NOVA alternative splicing regulator 1)
- Pi4k2a (phosphatidylinositol 4-kinase type 2 alpha)
- Galc (galactosylceramidase)
- Zmpste24 (zinc metallopeptidase, STE24)
- Tor1a (torsin family 1, member A (torsin A))
- Cacna1a (calcium channel, voltage-dependent, P/Q type, alpha 1A subunit)
- Dst (dystonin)
- Kifap3 (kinesin-associated protein 3)
- Cdon (cell adhesion associated, oncogene regulated)
- Trim32 (tripartite motif-containing 32)
- Gnas (GNAS complex locus)
- Tns1 (tensin 1)
- Chsy1 (chondroitin sulfate synthase 1)
- Chrne (cholinergic receptor, nicotinic, epsilon polypeptide)
- Hoxc13 (homeobox C13)
- Synj1 (synaptojanin 1)
- Dab1 (disabled 1)
- Egr2 (early growth response 2)
- Slc12a2 (solute carrier family 12, member 2)
- Gbe1 (1,4-alpha-glucan branching enzyme 1)
- Slc12a6 (solute carrier family 12, member 6)
- Cycs (cytochrome c, somatic)
- Cisd2 (CDGSH iron sulfur domain 2)
- Ctsd (cathepsin D)
- Dhcr7 (7-dehydrocholesterol reductase)
- Kcnb2 (potassium voltage gated channel, Shab-related subfamily, member 2)
- Hsd11b2 (hydroxysteroid 11-beta dehydrogenase 2)
- Prepl (prolyl endopeptidase-like)
- Ache (acetylcholinesterase)
